Gene list: Lip and oral cavity cancer
Species: Homo sapiens
Database: Enrichr library Rare Diseases AutoRIF ARCHS4 Predictions
Set type: genes associated with a disease
Resource: https://amp.pharm.mssm.edu/geneshot/

Genes (200):
TMEM127, TNIP1, SIRPA, ZYX, ICAM1, RNH1, CD274, MMP14, KCNN4, IL1RN, SLC15A3, NFKBIE, FURIN, GAA, CD14, TMEM63B, EHD4, ADORA2A, TMBIM1, IL10RA, SUPT6H, ELL, TNFRSF1B, MGAT1, CHPF2,
IGF2R, SEC61A1, GRN, LAMP1, SRC, FBRS, CAPG, TRAF1, SPHK1, PI4K2B, PI4K2A, GM2A, SZRD1, TCIRG1, APH1A, MMP19, WDR1, NUCB1, PFKFB3, PSAP, FLII, DHX58, MAPKAPK2, SH3BP1, TOM1,
CEBPB, GPR84, CREG1, LGALS9, MICALL1, PLEKHO2, IER3, FLVCR2, BCL3, SERPINB8, IL13RA1, FCGRT, NAGLU, PTPN1, TRIM25, RAB5C, GRINA, MINK1, SQOR, CTSA, IL4R, MED15, TBC1D2B, CD40, VASP,
RAB35, PIM3, MYO1E, C1QC, MYO9B, SNX33, TBC1D2, SBNO2, TJP2, PPIF, LILRB4, HCK, INF2, SERINC2, ITPKC, LIMK2, ARAP1, EHD1, PML, HELZ2, TSPAN4, RELB, SPSB1, S100A11, MYH9,
EHBP1L1, LITAF, TNFRSF1A, ABCD1, HEXB, PARP12, AP5Z1, SOCS3, RIPK1, PLEKHM2, TLN1, AMPD3, SIGLEC1, KHNYN, PLXNB2, STAT6, TFE3, MOB3C, ARHGAP31, NFE2L2, PXDC1, GRAMD1A, TYMP, PRKCD, DNM2,
CTSZ, PPARD, IFNGR2, AP5B1, MOGS, TRIP10, GNAI2, ISY1-RAB43, ELF4, CMTR1, ABCC1, METRNL, NECTIN2, CTSD, RAB7B, EMILIN2, NFKB2, NINJ1, CAPZB, CD4, PARP10, C1QA, LASP1, CLCN7, UPF1,
PNPLA6, RNF19B, STK40, CNOT12, TNFAIP2, TICAM1, ZC3H12A, SDF4, ANXA11, NIBAN2, SLC2A6, ARHGEF2, SEPTIN9, CD68, RAPGEF1, UNC93B1, EML3, SOCS1, CTSB, MSC, DRAM1, PHRF1, DTX2, MAN2B1, LRP10,
TNFRSF14, PLAUR, PACSIN2, PPP1R18, ARHGEF11, CCR5, GJB2, GAK, OGFR, N4BP1, ZDHHC5, FOSL2, PILRA, LILRB2, NIPAL4, CHMP4B, MAP2K3, TAP1, SNX9, CAPN1, WDR81, SDC1, MVP, NFKB1, PIK3R5
